Gene set: PML K562 hg19
Species: Homo sapiens
Database: Enrichr library ENCODE TF ChIP-seq 2015
Set type: target genes near binding peaks of a transcription factor in ChIP experiments
Resource: http://genome.ucsc.edu/ENCODE/downloads.html

Genes (1438):
AASDH, AATF, ABCA11P, ABCB6, ABCC5, ABHD3, ABRAXAS2, ABT1, ACAD10, ACAD9, ACADSB, ACAP2, ACBD5, ACOT13, ACOX1, ACSL3, ACTL6A, ACTR6, ADAM10, ADH5, ADPRM, ADPRS, ADSL, AFF4, AFG1L,
AFG2A, AFG2B, AFG3L1P, AGGF1, AKAP10, AKIRIN2, AKR1A1, ALG5, ALKBH4, ANAPC1, ANAPC13, ANAPC2, ANKRA2, ANKRD13C, ANKRD13C-DT, ANP32A, AOPEP, AP2B1, AP3B1, AP4B1, AP5M1, APBA3, APBB3, APC, APEX1,
APIP, APLP2, APPBP2, AQP8, AREL1, ARF4, ARFIP1, ARK2N, ARL14EP, ARL2, ARL2-SNX15, ARL6IP1, ARMC1, ARMC8, ARMH3, ARNT, ARPC1A, ARPC1B, ART5, ASB16-AS1, ATG14, ATG4C, ATG9A, ATL2, ATL3,
ATOX1, ATP1A1, ATP5F1C, ATP5F1E, ATP5MK, ATP5PO, ATP6V0A2, ATP6V1C1, ATP6V1G1, ATP6V1H, ATXN1L, B4GALT7, BAG4, BAGE, BAGE2, BAGE3, BAGE4, BAGE5, BAIAP2, BAK1, BANF1, BBS1, BBS10, BBS4, BCAS2,
BCAT2, BCLAF1, BECN1, BFAR, BIRC5, BLOC1S5, BLOC1S5-TXNDC5, BLOC1S6, BMS1P4, BOLA3, BOLA3-DT, BRCA1, BRCA2, BRD9, BRF2, BRK1, BTBD1, BTBD10, BTK, BUB1B, BUD23, C11ORF48, C14orf39, C16orf46, C17orf75,
C19orf48P, C1D, C1GALT1C1, C1orf52, C2CD5, C3orf38, C4orf46, C5orf15, C5orf34, C6orf52, C9orf78, CAAP1, CACTIN, CACYBP, CALM1, CARD8-AS1, CASC3, CAT, CCAR1, CCAR2, CCDC121, CCDC127, CCDC138, CCDC15, CCDC180,
CCDC25, CCDC47, CCDC51, CCDC57, CCDC8, CCDC80, CCDC82, CCDC9, CCDC97, CCNK, CCRL2, CCT3, CD2BP2, CD55, CDC123, CDC23, CDC37L1, CDC42, CDC5L, CDC7, CDCA4, CDCA5, CDK1, CDK10, CDK11A,
CDK11B, CDK12, CDK5RAP1, CDKL3, CEBPZ, CENPK, CENPO, CEP350, CEP57L1, CFAP410, CFAP57, CHCHD10, CHCHD2, CHCHD7, CHD2, CHD9, CHMP1B, CHTF8, CHUK, CIAO2B, CIAO3, CIAPIN1, CIP2A, CITED2, CKAP5,
CKLF, CKLF-CMTM1, CKS2, CLCN7, CLINT1, CLTA, CMSS1, CMTR1, CNNM3, CNOT7, CNP, CNPPD1, COA5, COG2, COG3, COG8, COMMD2, COMMD4, COMMD9, COPE, COPS2, COPS3, COPS4, COQ2, COQ5,
COQ9, COX11, COX6B1, COX7A2L, COX7B, COX8A, CPSF6, CRADD, CREB1, CRLF3, CRY1, CSNK1G1, CSNK2A1, CSPP1, CSTF1, CTNNB1, CTR9, CTU2, CUEDC2, CUL3, CUL9, CUTC, CWC15, CWC25, CWF19L1,
CXCL2, CYB561A3, CYB5B, CYB5D1, CYB5R5, CYBC1, CYC1, DAGLB, DARS2, DBT, DCAF10, DCAF12, DCAF16, DCP1A, DCP2, DCPH1, DCTN5, DDB1, DDHD2, DDIAS, DDRGK1, DDX1, DDX18, DDX19A, DDX20,
DDX21, DDX24, DDX39A, DDX46, DDX52, DDX6, DEGS1, DENR, DEPDC1B, DGAT1, DGCR2, DGUOK, DHDDS, DHRS13, DHX40, DHX8, DIAPH3, DIMT1, DIPK2A, DKC1, DLST, DMAP1, DNAJA1, DNAJA2, DNAJC11,
DNAJC16, DNASE1L1, DNPH1, DNTTIP1, DONSON, DPH5, DPH7, DPM1, DPP3, DPP9, DPY19L4, DRAM2, DRG1, DRG2, DTWD2, DTYMK, DUS2, DUS4L, DVL2, DYNC1LI1, DYNC2I2, DYNLRB1, E2F6, E4F1, EARS2,
ECD, ECHS1, EDC3, EDC4, EDEM3, EDRF1, EED, EEF1AKMT2, EFCAB7, EFR3A, EI24, EID1, EIF1AD, EIF2A, EIF2B1, EIF2B4, EIF3D, EIF3E, EIF3G, EIF3I, EIF3K, EIF3M, EIF4A1, EIF4EBP2, EIF4EBP3,
EIF4G2, EIF4G3, EIF6, ELOA, ELOF1, ELP4, EMC10, EMC4, EMC7, EME2, EMG1, ENY2, EPB42, EPHX2, EPOR, EPRS1, ERAP1, ERCC3, ERCC4, ERCC5, ERF, ERGIC2, ERLIN1, ERMAP, ERMARD,
ERO1B, ESF1, ETAA1, ETFA, ETFDH, EXOC1, EXOC5, EXOSC2, EXOSC3, EXOSC4, EXOSC7, EZR, FAAP100, FAHD1, FAHD2A, FAM124B, FAM149B1, FAM161B, FAM174C, FAM227B, FAM8A1, FANCC, FANCF, FANCL, FASTK,
FASTKD4, FASTKD5, FAU, FBXL13, FBXL5, FBXL8, FBXL9P, FBXO31, FBXW2, FCF1, FH, FLJ30679, FNIP1, FOS, FOXL2, FOXL2NB, FRG1BP, FRS2, FYRD1, GADD45A, GADD45B, GADD45GIP1, GAK, GALE, GATC,
GCC1, GEMIN5, GEMIN6, GEMIN7, GEMIN8, GFM2, GGA2, GGCT, GIN1, GLG1, GLMN, GLOD4, GLRX3, GLYCTK, GLYR1, GMPS, GNAI3, GNL3, GNPDA2, GON4L, GOPC, GOSR2, GOT1, GOT2, GPAM,
GPATCH8, GPHRB, GPN3, GPSM2, GRWD1, GSE1, GSR, GSTCD, GSTK1, GSTM4, GTF2A2, GTF2H3, GTF3C5, GTPBP4, GTSF1, GUK1, GUSBP1, GYPA, GYPE, H1-10, H1-10-AS1, H2AC1, H2AC11, H3C13, H4C3,
HADH, HAGH, HARS1, HARS2, HAUS2, HAUS6, HAX1, HCCS, HDAC2, HEATR1, HELB, HEPH, HERPUD2, HES6, HEXA-AS1, HIBADH, HIGD2B, HJURP, HM13, HMG20A, HMGXB4, HNRNPA1L2, HNRNPUL1, HPS5, HPS6,
HSD17B11, HSD3B7, HSF2BP, HSPA14, HSPA9, HTT, HUS1, IARS1, IBA57, ICAM4, ICE2, ID1, IDE, IDH3B, IDI1, IER3, IFI27L1, IFT80, IGHMBP2, IK, IL4I1, ILF2, IMPDH2, ING4, INPP5E,
INTS1, INTS12, INTS5, INTS6L, IPO11, IPO13, IPO4, IPPK, IQGAP1, IRAK4, IRF3, ITCH, ITGB3BP, ITGB5, JPT1, JPX, KANSL2, KAT6B, KCTD13, KDELR2, KDM3B, KDM5A, KDM5B, KDM5C, KHNYN,
KIAA1143, KIAA1586, KIF14, KIF15, KIF18A, KIF2C, KIF9, KIFBP, KIN, KLC1, KLHDC4, KLHL11, KLHL18, KLHL20, KLHL7, KPNA1, KPNA6, KRCC1, KRT8, LAMP1, LARP4, LARS2, LAS1L, LBH, LCLAT1,
LDHB, LEMD2, LEO1, LIAS, LIG4, LIN7C, LINC00240, LLPH, LMAN1, LMLN, LMTK2, LOC100128881, LOC100129917, LOC100130581, LOC100131067, LOC100131691, LOC100132356, LOC100133091, LOC100271836, LOC100287015, LOC100288069, LOC100289561, LOC100499177, LOC100499484, LOC100505894,
LOC100506207, LOC100506804, LOC100506844, LOC100507053, LOC100507250, LOC100507266, LOC100507634, LOC100630923, LOC147804, LOC150776, LOC219731, LOC220729, LOC283050, LOC284751, LOC285441, LOC401588, LOC641298, LOC642852, LOC644656, LOC647979, LOC652276, LOC728613, LOC728752, LOC731275, LRCH3,
LRIG2, LRRC57, LRWD1, LSM3, LSM7, LTO1, LUC7L3, LUZP1, LYSMD1, MACROD1, MAD1L1, MAGOHB, MAP1LC3B, MAP3K7, MAPK14, MARCHF3, MARCHF7, MARCKSL1, MASTL, MAT2A, MBTPS1, MBTPS2, MCM5, MCM6, MCPH1,
MCRIP2, MDM4, MECR, MED18, MED21, MED23, MED25, MED4, MED7, MED8, MED9, MEIOB, METTL15, METTL16, METTL18, METTL25, METTL2A, METTL2B, METTL4, MFAP1, MFN1, MGAT2, MGC72080, MINDY2, MIR1181,
MIR3188, MIR4252, MIR4449, MIR4453, MIR4515, MIR4519, MIR4690, MIR611, MIS18A, MKNK2, MKRN2, MMS22L, MNAT1, MOB1A, MOB3A, MOGS, MPHOSPH6, MPLKIP, MPP1, MPV17, MRE11, MRFAP1L1, MRGBP, MRM2, MRNIP,
MRPL15, MRPL20, MRPL21, MRPL22, MRPL27, MRPL30, MRPL32, MRPL33, MRPL34, MRPL35, MRPL39, MRPL43, MRPL44, MRPL45P2, MRPL46, MRPL47, MRPL49, MRPL55, MRPL58, MRPL9, MRPS11, MRPS12, MRPS14, MRPS15, MRPS17,
MRPS2, MRPS21, MRPS23, MRPS27, MRPS31, MRPS35, MRPS7, MSANTD2, MTA2, MTCH2, MTERF4, MTHFSD, MTMR14, MTMR2, MYCBP2, MYH9, N4BP2L2, NAA38, NAA50, NADK2, NAF1, NANP, NARS1, NBR2, NCAPG2,
NCAPH2, NCBP3, NCK1, NCOA3, NDC80, NDUFA1, NDUFA10, NDUFA13, NDUFA2, NDUFA7, NDUFA9, NDUFAF1, NDUFAF7, NDUFAF8, NDUFB6, NDUFB7, NDUFS6, NDUFV1, NDUFV3, NECAP1, NECAP2, NEK9, NEURL2, NFAT5, NFE2,
NFS1, NFYA, NFYB, NGRN, NKAPD1, NMD3, NME1, NME1-NME2, NME6, NMNAT1, NOC4L, NOL11, NOL9, NOM1, NOP10, NOP2, NOP53, NOP56, NOP58, NOSIP, NPM1, NR1H2, NSA2, NSL1, NSMCE1,
NSMCE2, NSUN3, NSUN5, NSUN6, NUDT1, NUDT22, NUDT9, NUF2, NUFIP2, NUP133, NUP188, NUP85, NUP98, NUSAP1, NXF1, OAT, OAZ1, OGFOD1, ORC3, ORC6, ORMDL1, OSGEP, OSR2, OSTC, OTUD3,
OTUD6B, OTUD7B, OTULIN, PA2G4, PABPC4, PALB2, PAN3-AS1, PARN, PARPBP, PDAP1, PDCD11, PDCD2L, PDCD7, PDCL3, PDE12, PDE3B, PDIA3, PDLIM7, PDSS2, PDXK, PEBP1, PEDS1, PEDS1-UBE2V1, PEX11G, PEX12,
PEX13, PEX19, PEX7, PFDN5, PFN1, PGAP2, PGD, PGK1, PGLS, PGPEP1, PGRMC1, PGS1, PHB2, PHF6, PIF1, PIGG, PIGH, PIGL, PIGT, PIGY, PILRB, PLEKHM3, PLPBP, PMEL, PMM2,
PMPCA, PMPCB, PMS2, PMVK, PNMA1, PNPO, PNPT1, POFUT1, POFUT3, POLD3, POLDIP2, POLE, POLE4, POLR1C, POLR1E, POLR2B, POLR2C, POLR2E, POLR2G, POLR2J, POLR2M, POLR3C, POLR3D, POLR3GL, POM121C,
PPARGC1B, PPCDC, PPHLN1, PPID, PPIE, PPIF, PPOX, PPP1R13L, PPP1R35, PPP2CB, PPP2R1B, PPP6C, PPRC1, PRDM4, PRELID3A, PRICKLE3, PRIM2, PRKAB1, PRKAG1, PRMT6, PRMT7, PRMT9, PRORSD1P, PRP4K, PRPF18,
PRPF19, PRPF3, PRR14L, PRRC1, PRSS16, PSMA2, PSMA3, PSMA4, PSMB4, PSMB6, PSMB7, PSMC1, PSMD11, PSMD4, PSMD9, PSMG3, PSMG3-AS1, PSPC1, PSPH, PTCD2, PTMA, PTPDC1, PTPN11, PTPN18, PTRH2,
PTTG1, PUF60, RAB14, RAB35, RAB5A, RAB9A, RABEPK, RABGGTA, RABGGTB, RANBP2, RANBP3, RANBP6, RARS2, RB1, RBBP5, RBL1, RBL2, RBM14, RBM14-RBM4, RBM22, RBM23, RBM26-AS1, RBM27, RBM33, RBM4,
RBM45, RBM48, RBM4B, RBM5, RBM8A, RBSN, RCC1L, RCC2, RCE1, RCHY1, RCOR1, RETREG3, RETSAT, REXO4, RHBDD1, RHOT2, RIDA, RIOK1, RIPK2, RMND1, RNASEH1-DT, RNF114, RNF130, RNF149, RNF166,
RNF7, RNMT, RNPC3, RNU11, RNU12, ROMO1, RPAP2, RPAP3, RPF2, RPL14, RPL24, RPL26, RPL26L1, RPL3, RPL31, RPL38, RPL39, RPL39L, RPL5, RPL7A, RPL8, RPL9, RPP40, RPPH1, RPS11,
RPS14, RPS15, RPS15A, RPS16, RPS19, RPS24, RPS27, RPS28, RPS6, RPS6KB2, RPS7, RPS9, RPTOR, RPUSD2, RPUSD3, RRM1, RRN3, RRP15, RRP1B, RSAD1, RSL1D1, RSL24D1, RTCA, RTL8C, RUFY2,
RUSF1, RWDD2A, RWDD2B, S100A13, S100Z, SAAL1, SACK1D, SACM1L, SAP30BP, SAR1B, SASS6, SAT1, SBNO2, SCAMP3, SCFD1, SCO1, SCO2, SCYL3, SDAD1, SDHAF1, SDHC, SDR39U1, SELENOK, SELENOW, SENP5,
SENP6, SEPTIN2, SEPTIN7P2, SERHL2, SETD1A, SETD4, SETD6, SETDB1, SF1, SF3B1, SF3B3, SFPQ, SFSWAP, SFT2D3, SGSM3, SHARPIN, SHLD1, SIKE1, SIRT6, SKIC8, SKP1, SLC10A3, SLC19A2, SLC20A1, SLC25A32,
SLC25A44, SLC30A5, SLC30A7, SLC30A9, SLC33A1, SLC35B3, SLC35B4, SLC35F5, SLC45A4, SLC7A6OS, SLIRP, SMARCA5, SMARCD2, SMC5, SMDT1, SMG5, SMG9, SMIM11, SMIM12, SMIM7, SMNDC1, SMU1, SNHG7, SNHG8, SNHG9,
SNRNP27, SNRNP48, SNRPA1, SNRPB, SNRPB2, SNU13, SNX14, SNX3, SOCS3, SOCS4, SOD1, SPATS2, SPDYC, SPOUT1, SPRYD4, SPTY2D1, SREK1, SREK1IP1, SRFBP1, SRP14, SRP19, SRP68, SRPRA, SRRM2, SRSF1,
SRSF6, SSB, SSNA1, SSR3, STAG3L4, STAT1, STEEP1, STIL, STK16, STRAP, STT3A, STX18, STX5, STYX, SUGT1P1, SUMO3, SUPT5H, SURF6, SYAP1, SYNRG, SZT2, TAB1, TAF13, TAF1A, TAF2,
TAF5, TAFAZZIN, TALDO1, TAOK2, TARS2, TATDN3, TBC1D13, TBC1D31, TBCCD1, TCAIM, TCEA1, TCHP, TCIRG1, TCTA, TDG, TEFM, TERF2IP, TESMIN, TEX10, TEX30, TFAM, TFIP11, TGS1, THAP6, THOC5,
THSD1P1, TIA1, TIAL1, TICAM1, TIMM17A, TIMM29, TIMM8A, TIMMDC1, TINF2, TIPARP, TJAP1, TK1, TKFC, TLE3, TM2D3, TM9SF2, TMCO6, TMED2, TMED9, TMEM101, TMEM106B, TMEM126A, TMEM135, TMEM161B, TMEM167B,
TMEM170A, TMEM175, TMEM177, TMEM183A, TMEM183BP, TMEM208, TMEM209, TMEM214, TMEM256, TMEM256-PLSCR3, TMEM258, TMEM41A, TMEM60, TMEM62, TMEM79, TMEM97, TMSB10, TMX3, TNFRSF10A, TNFRSF10A-DT, TNFRSF10B, TOB2, TOMM22, TOMM70, TOR1A,
TOR1B, TP53, TRADD, TRAF6, TRAPPC12, TRAPPC13, TRAPPC14, TRAPPC4, TRAPPC6B, TRIAP1, TRIB1, TRIM24, TRIM37, TRIM4, TRIP13, TRIP4, TRMT1, TRMT10C, TRPT1, TRUB1, TSC22D4, TSFM, TSG101, TSKU, TTC1,
TTC14, TTC17, TTLL4, TUBD1, TUBGCP5, TUBGCP6, TUFM, TUSC2, TVP23B, TWNK, TXLNA, TXN2, TXNDC11, TYW1, TYW2, U2AF2, UBA6, UBALD1, UBASH3A, UBE2A, UBE2D1, UBE2D2, UBE2J1, UBE2N, UBE2Q2,
UBE4A, UBL5, UBLCP1, UBOX5, UBQLN1, UBR1, UBR2, UBR3, UBR4, UBR7, UBXN1, UEVLD, UGDH, UGGT1, UIMC1, UNC50, UNK, UQCC5, UQCC6, UQCRC1, UQCRQ, URM1, USO1, USP21, USP39,
USP45, UTP14A, UTP15, UTP18, UTP4, VBP1, VCF1, VCPKMT, VDAC3, VMA12, VMP1, VPS13D, VPS25, VPS33A, VPS33B, VPS36, VPS37A, VPS39, VPS4A, VPS4B, VTA1, VTI1A, VTRNA1-3, WASHC2C, WASHC4,
WASHC5, WDR43, WDR48, WDR53, WDR55, WDR59, WDR70, WDR73, XBP1, XPC, XPO5, XRCC5, XTBD1, XYLB, YIPF2, YIPF4, YKT6, YTHDC1, YWHAH, ZBTB1, ZBTB3, ZC3H10, ZCCHC4, ZCCHC9, ZCRB1,
ZDHHC12, ZDHHC3, ZDHHC4, ZFAND1, ZFAND5, ZFP62, ZKSCAN8, ZMYM1, ZNF101, ZNF121, ZNF138, ZNF148, ZNF169, ZNF202, ZNF205, ZNF212, ZNF23, ZNF252P, ZNF271P, ZNF282, ZNF3, ZNF317, ZNF326, ZNF335, ZNF35,
ZNF397, ZNF425, ZNF426, ZNF431, ZNF432, ZNF440, ZNF451, ZNF473, ZNF48, ZNF480, ZNF490, ZNF493, ZNF512, ZNF517, ZNF546, ZNF554, ZNF566, ZNF581, ZNF593, ZNF611, ZNF627, ZNF638, ZNF646, ZNF668, ZNF669,
ZNF674, ZNF689, ZNF761, ZNF770, ZNF789, ZNF8, ZNF837, ZNHIT2, ZSCAN21, ZSCAN30, ZSCAN9, ZW10, ZWINT
